photoreceptor R4 precursor cell
Drosophila melanogaster, Alliance of Genome Resources curated wild-type expression

Immature neuron of the eye disc that will develop into a photoreceptor cell R4 of the adult eye. It forms during the first mitotic wave and is part of the ommatidial precursor cluster from the early stage.

Identifier: FBbt:00048006
Parent terms: is a eye photoreceptor precursor cell

Genes expressed here (3):
- pnt (pointed): (third instar larval stage, in situ reporter) PMID:33253156
- psq (pipsqueak): (third instar larval stage, in situ reporter) PMID:18291359
- salm (spalt major): (third instar larval stage, in situ reporter) PMID:26952983; (pupal stage, in situ reporter) PMID:26952983; 1 more
